# GOA (AT1G31140) (part 2 of 4)

Organism: Arabidopsis thaliana
Source: AGRIS AtRegNet

DAP-seq targets, PMID 27203113, continued:
AT2G17295, AT2G17300, AT2G17442, AT2G17460, AT2G17500, AT2G17525, AT2G17530, AT2G17540, AT2G17580, AT2G17590, AT2G17600, AT2G17610, AT2G17670, AT2G17695, AT2G17810, AT2G17830, AT2G17860, AT2G17880, AT2G17910, AT2G17920, AT2G17930, AT2G17940, AT2G18010, AT2G18070, AT2G18100,
AT2G18110, AT2G18150, AT2G18180, AT2G18245, AT2G18370, AT2G18400, AT2G18480, AT2G18490, AT2G18520, AT2G18530, AT2G18540, AT2G18560, AT2G18570, AT2G18600, AT2G18740, AT2G18770, AT2G18876, AT2G18890, AT2G18917, AT2G18940, AT2G18980, AT2G19010, AT2G19060, AT2G19150, AT2G19160,
AT2G19210, AT2G19290, AT2G19300, AT2G19380, AT2G19385, AT2G19390, AT2G19440, AT2G19460, AT2G19572, AT2G19650, AT2G19680, AT2G19710, AT2G19750, AT2G19790, AT2G19796, AT2G19802, AT2G19870, AT2G19920, AT2G19930, AT2G19970, AT2G19980, AT2G20030, AT2G20050, AT2G20070, AT2G20080,
AT2G20142, AT2G20170, AT2G20230, AT2G20250, AT2G20280, AT2G20390, AT2G20460, AT2G20463, AT2G20595, AT2G20618, AT2G20720, AT2G20724, AT2G20725, AT2G20780, AT2G20805, AT2G20921, AT2G20950, AT2G21130, AT2G21190, AT2G21220, AT2G21230, AT2G21235, AT2G21290, AT2G21300, AT2G21310,
AT2G21340, AT2G21380, AT2G21385, AT2G21440, AT2G21460, AT2G21480, AT2G21500, AT2G21510, AT2G21550, AT2G21630, AT2G21780, AT2G21840, AT2G21905, AT2G21920, AT2G21930, AT2G21980, AT2G21990, AT2G22060, AT2G22070, AT2G22122, AT2G22180, AT2G22220, AT2G22320, AT2G22335, AT2G22345,
AT2G22360, AT2G22370, AT2G22460, AT2G22520, AT2G22530, AT2G22580, AT2G22620, AT2G22650, AT2G22660, AT2G22690, AT2G22720, AT2G22790, AT2G22795, AT2G22880, AT2G22930, AT2G22941, AT2G22955, AT2G22960, AT2G23020, AT2G23060, AT2G23067, AT2G23093, AT2G23142, AT2G23148, AT2G23171,
AT2G23200, AT2G23210, AT2G23270, AT2G23440, AT2G23450, AT2G23500, AT2G23520, AT2G23680, AT2G23700, AT2G23710, AT2G23755, AT2G23790, AT2G23808, AT2G23840, AT2G23860, AT2G23900, AT2G23945, AT2G23950, AT2G24040, AT2G24060, AT2G24080, AT2G24160, AT2G24170, AT2G24230, AT2G24240,
AT2G24250, AT2G24290, AT2G24310, AT2G24320, AT2G24340, AT2G24360, AT2G24390, AT2G24530, AT2G24560, AT2G24625, AT2G24650, AT2G24690, AT2G24692, AT2G24696, AT2G24730, AT2G24735, AT2G24950, AT2G24960, AT2G25120, AT2G25185, AT2G25200, AT2G25210, AT2G25260, AT2G25270, AT2G25280,
AT2G25312, AT2G25320, AT2G25400, AT2G25420, AT2G25460, AT2G25480, AT2G25510, AT2G25520, AT2G25530, AT2G25590, AT2G25605, AT2G25610, AT2G25650, AT2G25690, AT2G25720, AT2G25730, AT2G25740, AT2G25760, AT2G25790, AT2G25800, AT2G25910, AT2G25980, AT2G25990, AT2G26050, AT2G26090,
AT2G26210, AT2G26230, AT2G26240, AT2G26340, AT2G26360, AT2G26370, AT2G26380, AT2G26450, AT2G26490, AT2G26511, AT2G26680, AT2G26690, AT2G26692, AT2G26695, AT2G26780, AT2G26790, AT2G26800, AT2G26850, AT2G26865, AT2G26940, AT2G27060, AT2G27080, AT2G27090, AT2G27160, AT2G27180,
AT2G27229, AT2G27240, AT2G27270, AT2G27280, AT2G27340, AT2G27360, AT2G27375, AT2G27389, AT2G27420, AT2G27500, AT2G27540, AT2G27590, AT2G27610, AT2G27650, AT2G27700, AT2G27770, AT2G27775, AT2G27870, AT2G27935, AT2G27950, AT2G27980, AT2G28010, AT2G28053, AT2G28060, AT2G28080,
AT2G28085, AT2G28130, AT2G28140, AT2G28150, AT2G28200, AT2G28280, AT2G28310, AT2G28315, AT2G28320, AT2G28400, AT2G28426, AT2G28440, AT2G28450, AT2G28460, AT2G28490, AT2G28507, AT2G28510, AT2G28580, AT2G28605, AT2G28620, AT2G28680, AT2G28690, AT2G28710, AT2G28780, AT2G28790,
AT2G28810, AT2G28870, AT2G28960, AT2G28970, AT2G29010, AT2G29070, AT2G29150, AT2G29170, AT2G29210, AT2G29250, AT2G29290, AT2G29320, AT2G29370, AT2G29660, AT2G29679, AT2G29710, AT2G29920, AT2G29930, AT2G29970, AT2G30020, AT2G30032, AT2G30050, AT2G30060, AT2G30105, AT2G30120,
AT2G30230, AT2G30270, AT2G30300, AT2G30310, AT2G30380, AT2G30450, AT2G30460, AT2G30480, AT2G30540, AT2G30550, AT2G30560, AT2G30600, AT2G30615, AT2G30700, AT2G30760, AT2G30780, AT2G30940, AT2G30990, AT2G31040, AT2G31080, AT2G31218, AT2G31271, AT2G31370, AT2G31390, AT2G31425,
AT2G31440, AT2G31480, AT2G31580, AT2G31670, AT2G31730, AT2G31790, AT2G31800, AT2G31810, AT2G31820, AT2G31850, AT2G31862, AT2G31985, AT2G32000, AT2G32020, AT2G32050, AT2G32110, AT2G32200, AT2G32275, AT2G32280, AT2G32295, AT2G32340, AT2G32350, AT2G32380, AT2G32415, AT2G32450,
AT2G32500, AT2G32560, AT2G32580, AT2G32600, AT2G32710, AT2G32750, AT2G32788, AT2G32795, AT2G32820, AT2G32850, AT2G32905, AT2G33000, AT2G33051, AT2G33090, AT2G33200, AT2G33260, AT2G33320, AT2G33350, AT2G33360, AT2G33370, AT2G33400, AT2G33420, AT2G33440, AT2G33510, AT2G33520,
AT2G33620, AT2G33680, AT2G33690, AT2G33705, AT2G33720, AT2G33760, AT2G33830, AT2G33850, AT2G33855, AT2G33890, AT2G34020, AT2G34030, AT2G34060, AT2G34080, AT2G34100, AT2G34110, AT2G34140, AT2G34200, AT2G34300, AT2G34310, AT2G34340, AT2G34350, AT2G34360, AT2G34370, AT2G34510,
AT2G34540, AT2G34580, AT2G34585, AT2G34590, AT2G34620, AT2G34670, AT2G34700, AT2G34810, AT2G34890, AT2G34910, AT2G34930, AT2G35040, AT2G35050, AT2G35130, AT2G35140, AT2G35280, AT2G35290, AT2G35310, AT2G35360, AT2G35382, AT2G35460, AT2G35470, AT2G35585, AT2G35605, AT2G35612,
AT2G35730, AT2G35820, AT2G35850, AT2G35859, AT2G35945, AT2G36030, AT2G36090, AT2G36200, AT2G36261, AT2G36280, AT2G36320, AT2G36325, AT2G36330, AT2G36340, AT2G36402, AT2G36410, AT2G36440, AT2G36470, AT2G36485, AT2G36500, AT2G36600, AT2G36670, AT2G36680, AT2G36690, AT2G36695,
AT2G36700, AT2G36710, AT2G36720, AT2G36770, AT2G36810, AT2G36835, AT2G36854, AT2G36860, AT2G36920, AT2G36950, AT2G36970, AT2G37020, AT2G37050, AT2G37100, AT2G37160, AT2G37200, AT2G37220, AT2G37230, AT2G37310, AT2G37370, AT2G37435, AT2G37440, AT2G37510, AT2G37530, AT2G37540,
AT2G37555, AT2G37610, AT2G37660, AT2G37700, AT2G37730, AT2G37780, AT2G37840, AT2G37890, AT2G37930, AT2G37950, AT2G37980, AT2G38070, AT2G38090, AT2G38150, AT2G38250, AT2G38260, AT2G38330, AT2G38365, AT2G38370, AT2G38380, AT2G38410, AT2G38430, AT2G38450, AT2G38480, AT2G38544,
AT2G38600, AT2G38710, AT2G38730, AT2G38780, AT2G38840, AT2G38870, AT2G38970, AT2G38980, AT2G39020, AT2G39040, AT2G39270, AT2G39280, AT2G39320, AT2G39360, AT2G39400, AT2G39415, AT2G39490, AT2G39518, AT2G39530, AT2G39560, AT2G39580, AT2G39710, AT2G39855, AT2G39910, AT2G39950,
AT2G40008, AT2G40070, AT2G40110, AT2G40120, AT2G40200, AT2G40230, AT2G40233, AT2G40240, AT2G40290, AT2G40360, AT2G40400, AT2G40420, AT2G40430, AT2G40460, AT2G40480, AT2G40510, AT2G40530, AT2G40570, AT2G40580, AT2G40720, AT2G40745, AT2G40765, AT2G40780, AT2G40935, AT2G40960,
AT2G41000, AT2G41050, AT2G41190, AT2G41225, AT2G41270, AT2G41312, AT2G41360, AT2G41380, AT2G41390, AT2G41451, AT2G41470, AT2G41570, AT2G41620, AT2G41650, AT2G41670, AT2G41705, AT2G41710, AT2G41745, AT2G41770, AT2G41800, AT2G41810, AT2G41820, AT2G41830, AT2G41890, AT2G41905,
AT2G41950, AT2G41990, AT2G42030, AT2G42080, AT2G42130, AT2G42270, AT2G42290, AT2G42300, AT2G42330, AT2G42420, AT2G42490, AT2G42560, AT2G42640, AT2G42660, AT2G42710, AT2G42720, AT2G42835, AT2G42860, AT2G42940, AT2G43110, AT2G43140, AT2G43160, AT2G43180, AT2G43255, AT2G43280,
AT2G43420, AT2G43500, AT2G43670, AT2G43760, AT2G43880, AT2G43930, AT2G44010, AT2G44040, AT2G44120, AT2G44130, AT2G44255, AT2G44260, AT2G44280, AT2G44304, AT2G44320, AT2G44340, AT2G44380, AT2G44525, AT2G44530, AT2G44580, AT2G44735, AT2G44798, AT2G44820, AT2G44830, AT2G44850,
AT2G44940, AT2G44970, AT2G45120, AT2G45135, AT2G45161, AT2G45245, AT2G45260, AT2G45300, AT2G45315, AT2G45390, AT2G45403, AT2G45460, AT2G45500, AT2G45530, AT2G45540, AT2G45630, AT2G45670, AT2G45750, AT2G45810, AT2G45850, AT2G45870, AT2G45940, AT2G46000, AT2G46100, AT2G46120,
AT2G46170, AT2G46220, AT2G46300, AT2G46308, AT2G46320, AT2G46360, AT2G46380, AT2G46455, AT2G46493, AT2G46494, AT2G46540, AT2G46550, AT2G46560, AT2G46600, AT2G46690, AT2G46780, AT2G46890, AT2G46940, AT2G46995, AT2G47010, AT2G47020, AT2G47120, AT2G47150, AT2G47200, AT2G47210,
AT2G47250, AT2G47310, AT2G47320, AT2G47390, AT2G47410, AT2G47485, AT2G47500, AT2G47560, AT2G47610, AT2G47630, AT2G47680, AT2G47690, AT2G47790, AT2G47850, AT2G47870, AT2G47950, AT2G47960, AT2G48000, AT2G48030, AT2G48060, AT2G48080, AT2G48160, AT3G01015, AT3G01130, AT3G01142,
AT3G01260, AT3G01270, AT3G01300, AT3G01316, AT3G01322, AT3G01325, AT3G01350, AT3G01410, AT3G01472, AT3G01490, AT3G01630, AT3G01880, AT3G01890, AT3G02030, AT3G02060, AT3G02100, AT3G02120, AT3G02160, AT3G02220, AT3G02250, AT3G02300, AT3G02330, AT3G02400, AT3G02430, AT3G02460,
AT3G02480, AT3G02500, AT3G02555, AT3G02590, AT3G02690, AT3G02700, AT3G02710, AT3G02750, AT3G02810, AT3G03000, AT3G03060, AT3G03130, AT3G03150, AT3G03160, AT3G03400, AT3G03405, AT3G03420, AT3G03456, AT3G03510, AT3G03550, AT3G03580, AT3G03626, AT3G03680, AT3G03700, AT3G03770,
AT3G03773, AT3G03776, AT3G03828, AT3G03852, AT3G03880, AT3G03890, AT3G03930, AT3G03940, AT3G03970, AT3G04050, AT3G04150, AT3G04160, AT3G04184, AT3G04250, AT3G04330, AT3G04350, AT3G04490, AT3G04500, AT3G04545, AT3G04560, AT3G04650, AT3G04660, AT3G04715, AT3G04721, AT3G04820,
AT3G04830, AT3G04850, AT3G04930, AT3G04960, AT3G04980, AT3G05110, AT3G05130, AT3G05150, AT3G05152, AT3G05155, AT3G05170, AT3G05180, AT3G05220, AT3G05260, AT3G05270, AT3G05320, AT3G05340, AT3G05390, AT3G05400, AT3G05430, AT3G05440, AT3G05470, AT3G05510, AT3G05545, AT3G05570,
AT3G05610, AT3G05640, AT3G05670, AT3G05675, AT3G05725, AT3G05727, AT3G05741, AT3G05770, AT3G05810, AT3G05910, AT3G05936, AT3G05990, AT3G06000, AT3G06019, AT3G06070, AT3G06090, AT3G06142, AT3G06145, AT3G06150, AT3G06160, AT3G06210, AT3G06270, AT3G06280, AT3G06310, AT3G06320,
AT3G06340, AT3G06390, AT3G06437, AT3G06440, AT3G06520, AT3G06530, AT3G06570, AT3G06590, AT3G06620, AT3G06665, AT3G06710, AT3G06760, AT3G06778, AT3G06880, AT3G06920, AT3G07010, AT3G07090, AT3G07110, AT3G07150, AT3G07180, AT3G07210, AT3G07215, AT3G07270, AT3G07273, AT3G07274,
AT3G07320, AT3G07340, AT3G07350, AT3G07460, AT3G07500, AT3G07510, AT3G07530, AT3G07565, AT3G07620, AT3G07700, AT3G07730, AT3G07820, AT3G07870, AT3G07910, AT3G08020, AT3G08520, AT3G08570, AT3G08600, AT3G08630, AT3G08660, AT3G08670, AT3G08740, AT3G08810, AT3G08820, AT3G08840,
AT3G08880, AT3G08920, AT3G08943, AT3G08960, AT3G08990, AT3G09000, AT3G09032, AT3G09035, AT3G09040, AT3G09080, AT3G09110, AT3G09190, AT3G09320, AT3G09360, AT3G09405, AT3G09440, AT3G09505, AT3G09550, AT3G09590, AT3G09595, AT3G09620, AT3G09630, AT3G09700, AT3G09735, AT3G09850,
AT3G09915, AT3G09950, AT3G09960, AT3G09970, AT3G09980, AT3G09990, AT3G10015, AT3G10020, AT3G10040, AT3G10080, AT3G10130, AT3G10180, AT3G10185, AT3G10190, AT3G10200, AT3G10210, AT3G10300, AT3G10310, AT3G10320, AT3G10330, AT3G10460, AT3G10510, AT3G10526, AT3G10540, AT3G10575,
AT3G10610, AT3G10750, AT3G10770, AT3G10780, AT3G10810, AT3G10820, AT3G10970, AT3G11100, AT3G11120, AT3G11130, AT3G11150, AT3G11180, AT3G11230, AT3G11250, AT3G11300, AT3G11385, AT3G11395, AT3G11420, AT3G11450, AT3G11490, AT3G11560, AT3G11580, AT3G11590, AT3G11600, AT3G11640,
AT3G11680, AT3G11690, AT3G11740, AT3G11745, AT3G11760, AT3G11870, AT3G11930, AT3G11960, AT3G11964, AT3G12020, AT3G12100, AT3G12130, AT3G12190, AT3G12210, AT3G12260, AT3G12370, AT3G12450, AT3G12640, AT3G12710, AT3G12730, AT3G12760, AT3G12835, AT3G12840, AT3G12850, AT3G12930,
AT3G12940, AT3G12965, AT3G12981, AT3G13010, AT3G13040, AT3G13061, AT3G13070, AT3G13140, AT3G13180, AT3G13190, AT3G13226, AT3G13230, AT3G13240, AT3G13277, AT3G13340, AT3G13350, AT3G13370, AT3G13403, AT3G13433, AT3G13437, AT3G13500, AT3G13525, AT3G13590, AT3G13610, AT3G13650,
AT3G13660, AT3G13680, AT3G13700, AT3G13760, AT3G13780, AT3G13830, AT3G13845, AT3G13857, AT3G13880, AT3G13900, AT3G13910, AT3G13950, AT3G13965, AT3G13980, AT3G14025, AT3G14060, AT3G14100, AT3G14172, AT3G14205, AT3G14220, AT3G14250, AT3G14340, AT3G14360, AT3G14380, AT3G14395,
AT3G14431, AT3G14452, AT3G14480, AT3G14520, AT3G14560, AT3G14600, AT3G14670, AT3G14700, AT3G14760, AT3G14820, AT3G14840, AT3G14890, AT3G15040, AT3G15070, AT3G15090, AT3G15115, AT3G15120, AT3G15130, AT3G15180, AT3G15240, AT3G15260, AT3G15280, AT3G15350, AT3G15380, AT3G15410,
AT3G15460, AT3G15480, AT3G15534, AT3G15570, AT3G15585, AT3G15610, AT3G15650, AT3G15680, AT3G15710, AT3G15740, AT3G15870, AT3G15935, AT3G15940, AT3G15960, AT3G15970, AT3G15980, AT3G16175, AT3G16190, AT3G16220, AT3G16230, AT3G16330, AT3G16370, AT3G16530, AT3G16560, AT3G16580,
AT3G16660, AT3G16680, AT3G16700, AT3G16800, AT3G16840, AT3G16850, AT3G16851, AT3G16940, AT3G17060, AT3G17070, AT3G17080, AT3G17090, AT3G17100, AT3G17110, AT3G17120, AT3G17150, AT3G17152, AT3G17155, AT3G17230, AT3G17270, AT3G17280, AT3G17340, AT3G17365, AT3G17400, AT3G17460,
AT3G17620, AT3G17800, AT3G17850, AT3G17890, AT3G17900, AT3G17950, AT3G17998, AT3G18020, AT3G18150, AT3G18170, AT3G18250, AT3G18260, AT3G18295, AT3G18360, AT3G18362, AT3G18450, AT3G18460, AT3G18535, AT3G18560, AT3G18670, AT3G18700, AT3G18773, AT3G18777, AT3G18860, AT3G18870,
AT3G18930, AT3G18940, AT3G18950, AT3G19020, AT3G19030, AT3G19035, AT3G19055, AT3G19085, AT3G19100, AT3G19120, AT3G19184, AT3G19200, AT3G19230, AT3G19274, AT3G19300, AT3G19323, AT3G19390, AT3G19410, AT3G19430, AT3G19460, AT3G19515, AT3G19520, AT3G19540, AT3G19663, AT3G19680,
AT3G19690, AT3G19890, AT3G19895, AT3G19970, AT3G20010, AT3G20015, AT3G20155, AT3G20170, AT3G20200, AT3G20220, AT3G20240, AT3G20280, AT3G20300, AT3G20430, AT3G20460, AT3G20490, AT3G20541, AT3G20590, AT3G20610, AT3G20620, AT3G20640, AT3G20705, AT3G20760, AT3G20820, AT3G20850,
AT3G20870, AT3G20898, AT3G20966, AT3G21000, AT3G21010, AT3G21040, AT3G21080, AT3G21100, AT3G21210, AT3G21215, AT3G21295, AT3G21300, AT3G21310, AT3G21320, AT3G21330, AT3G21338, AT3G21360, AT3G21400, AT3G21410, AT3G21460, AT3G21465, AT3G21481, AT3G21530, AT3G21540, AT3G21570,
AT3G21610, AT3G21620, AT3G21660, AT3G21670, AT3G21680, AT3G21690, AT3G21710, AT3G21770, AT3G21790, AT3G21810, AT3G21900, AT3G21940, AT3G21990, AT3G22010, AT3G22020, AT3G22022, AT3G22040, AT3G22050, AT3G22070, AT3G22100, AT3G22104, AT3G22133, AT3G22142, AT3G22160, AT3G22180,
AT3G22183, AT3G22210, AT3G22240, AT3G22250, AT3G22270, AT3G22410, AT3G22421, AT3G22440, AT3G22490, AT3G22540, AT3G22550, AT3G22555, AT3G22750, AT3G22850, AT3G22910, AT3G22961, AT3G22968, AT3G22970, AT3G23040, AT3G23145, AT3G23270, AT3G23300, AT3G23310, AT3G23320, AT3G23370,
AT3G23390, AT3G23460, AT3G23480, AT3G23540, AT3G23570, AT3G23620, AT3G23650, AT3G23740, AT3G23750, AT3G23770, AT3G23840, AT3G23850, AT3G23870, AT3G23940, AT3G23970, AT3G24000, AT3G24030, AT3G24065, AT3G24080, AT3G24130, AT3G24150, AT3G24200, AT3G24210, AT3G24230, AT3G24420,
AT3G24450, AT3G24460, AT3G24480, AT3G24490, AT3G24506, AT3G24518, AT3G24542, AT3G24640, AT3G24670, AT3G24680, AT3G24690, AT3G24700, AT3G24715, AT3G24730, AT3G24740, AT3G24750, AT3G24760, AT3G24790, AT3G24840, AT3G25014, AT3G25225, AT3G25240, AT3G25260, AT3G25460, AT3G25485,
AT3G25510, AT3G25580, AT3G25590, AT3G25610, AT3G25630, AT3G25670, AT3G25700, AT3G25715, AT3G25716, AT3G25720, AT3G25727, AT3G25790, AT3G25795, AT3G25815, AT3G25880, AT3G25910, AT3G25960, AT3G26340, AT3G26370, AT3G26380, AT3G26430, AT3G26460, AT3G26490, AT3G26530, AT3G26539,
AT3G26610, AT3G26612, AT3G26720, AT3G26782, AT3G26800, AT3G26805, AT3G26820, AT3G26850, AT3G26872, AT3G26890, AT3G26920, AT3G26934, AT3G26990, AT3G27090, AT3G27120, AT3G27150, AT3G27210, AT3G27230, AT3G27240, AT3G27290, AT3G27325, AT3G27327, AT3G27390, AT3G27400, AT3G27450,
AT3G27470, AT3G27473, AT3G27490, AT3G27540, AT3G27700, AT3G27800, AT3G27809, AT3G27835, AT3G27910, AT3G27930, AT3G27965, AT3G27970, AT3G28140, AT3G28153, AT3G28157, AT3G28190, AT3G28220, AT3G28240, AT3G28250, AT3G28280, AT3G28330, AT3G28350, AT3G28370, AT3G28400, AT3G28430,
AT3G28450, AT3G28460, AT3G28540, AT3G28550, AT3G28560, AT3G28580, AT3G28590, AT3G28600, AT3G28610, AT3G28670, AT3G28680, AT3G28690, AT3G28695, AT3G28700, AT3G28705, AT3G28715, AT3G28770, AT3G28780, AT3G28830, AT3G28840, AT3G28850, AT3G28855, AT3G28865, AT3G28880, AT3G28900,
AT3G28915, AT3G28923, AT3G28925, AT3G28940, AT3G28960, AT3G29032, AT3G29033, AT3G29037, AT3G29040, AT3G29060, AT3G29120, AT3G29130, AT3G29140, AT3G29150, AT3G29153, AT3G29156, AT3G29170, AT3G29220, AT3G29252, AT3G29255, AT3G29260, AT3G29265, AT3G29340, AT3G29440, AT3G29515,
AT3G29570, AT3G29580, AT3G29610, AT3G29618, AT3G29620, AT3G29630, AT3G29633, AT3G29636, AT3G29643, AT3G29680, AT3G29755, AT3G29760, AT3G29772, AT3G29781, AT3G29783, AT3G29788, AT3G29791, AT3G29820, AT3G29830, AT3G29970, AT3G30110, AT3G30122, AT3G30160, AT3G30170, AT3G30212,
AT3G30213, AT3G30220, AT3G30240, AT3G30250, AT3G30310, AT3G30335, AT3G30345, AT3G30390, AT3G30411, AT3G30416, AT3G30460, AT3G30510, AT3G30560, AT3G30582, AT3G30680, AT3G30685, AT3G30703, AT3G30705, AT3G30708, AT3G30711, AT3G30714, AT3G30715, AT3G30718, AT3G30719, AT3G30722,
AT3G30730, AT3G30733, AT3G30737, AT3G30750, AT3G30778, AT3G30813, AT3G30820, AT3G30830, AT3G30834, AT3G30836, AT3G30839, AT3G30841, AT3G30843, AT3G30847, AT3G30849, AT3G30867, AT3G30875, AT3G30885, AT3G31051, AT3G31068, AT3G31314, AT3G31320, AT3G31365, AT3G31400, AT3G31630,
AT3G31909, AT3G31910, AT3G31930, AT3G31950, AT3G32021, AT3G32029, AT3G32036, AT3G32040, AT3G32050, AT3G32091, AT3G32140, AT3G32150, AT3G32160, AT3G32180, AT3G32210, AT3G32220, AT3G32310, AT3G32360, AT3G32383, AT3G32389, AT3G32425, AT3G32917, AT3G32930, AT3G32940, AT3G32962,
AT3G33004, AT3G33009, AT3G33055, AT3G33058, AT3G33069, AT3G33080, AT3G33081, AT3G33106, AT3G33115, AT3G33172, AT3G33187, AT3G33293, AT3G33530, AT3G33565, AT3G33572, AT3G39935, AT3G41761, AT3G41768, AT3G41979, AT3G42047, AT3G42050, AT3G42060, AT3G42100, AT3G42140, AT3G42174,
AT3G42178, AT3G42181, AT3G42200, AT3G42206, AT3G42220, AT3G42255, AT3G42280, AT3G42316, AT3G42320, AT3G42356, AT3G42380, AT3G42386, AT3G42390, AT3G42440, AT3G42450, AT3G42460, AT3G42535, AT3G42540, AT3G42550, AT3G42630, AT3G42645, AT3G42656, AT3G42660, AT3G42690, AT3G42700,
AT3G42786, AT3G42791, AT3G42792, AT3G42794, AT3G42803, AT3G42835, AT3G42837, AT3G42860, AT3G42886, AT3G42890, AT3G42900, AT3G42922, AT3G42980, AT3G43060, AT3G43090, AT3G43095, AT3G43120, AT3G43123, AT3G43142, AT3G43170, AT3G43220, AT3G43240, AT3G43260, AT3G43270, AT3G43291,
AT3G43420, AT3G43425, AT3G43430, AT3G43485, AT3G43510, AT3G43546, AT3G43570, AT3G43623, AT3G43657, AT3G43660, AT3G43670, AT3G43715, AT3G43722, AT3G43726, AT3G43730, AT3G43770, AT3G43820, AT3G43825, AT3G43826, AT3G43832, AT3G43833, AT3G43835, AT3G43864, AT3G43880, AT3G43910,
AT3G43930, AT3G43955, AT3G43960, AT3G43970, AT3G43980, AT3G44000, AT3G44005, AT3G44010, AT3G44035, AT3G44060, AT3G44080, AT3G44090, AT3G44091, AT3G44093, AT3G44096, AT3G44170, AT3G44205, AT3G44215, AT3G44240, AT3G44261, AT3G44262, AT3G44325, AT3G44330, AT3G44380, AT3G44400,
AT3G44440, AT3G44450, AT3G44510, AT3G44570, AT3G44610, AT3G44620, AT3G44670, AT3G44690, AT3G44700, AT3G44713, AT3G44740, AT3G44755, AT3G44757, AT3G44760, AT3G44800, AT3G44805, AT3G44810, AT3G44830, AT3G44940, AT3G44950, AT3G44955, AT3G44970, AT3G44980, AT3G45080, AT3G45093,
AT3G45180, AT3G45200, AT3G45210, AT3G45230, AT3G45242, AT3G45245, AT3G45250, AT3G45252, AT3G45256, AT3G45260, AT3G45320, AT3G45410, AT3G45446, AT3G45450, AT3G45490, AT3G45520, AT3G45550, AT3G45560, AT3G45570, AT3G45620, AT3G45673, AT3G45690, AT3G45700, AT3G45710, AT3G45775,
AT3G45800, AT3G45810, AT3G45820, AT3G45850, AT3G45851, AT3G45935, AT3G46140, AT3G46183, AT3G46260, AT3G46310, AT3G46350, AT3G46360, AT3G46370, AT3G46375, AT3G46380, AT3G46400, AT3G46420, AT3G46480, AT3G46570, AT3G46600, AT3G46610, AT3G46710, AT3G46720, AT3G46730, AT3G46770,
AT3G46810, AT3G46901, AT3G46920, AT3G46990, AT3G47000, AT3G47030, AT3G47100, AT3G47110, AT3G47230, AT3G47295, AT3G47330, AT3G47342, AT3G47490, AT3G47510, AT3G47543, AT3G47570, AT3G47590, AT3G47610, AT3G47680, AT3G47800, AT3G47830, AT3G47875, AT3G47890, AT3G47910, AT3G47920,
AT3G47940, AT3G47980, AT3G48030, AT3G48070, AT3G48115, AT3G48185, AT3G48195, AT3G48200, AT3G48208, AT3G48210, AT3G48400, AT3G48460, AT3G48510, AT3G48515, AT3G48540, AT3G48550, AT3G48570, AT3G48650, AT3G48710, AT3G48745, AT3G48760, AT3G48790, AT3G48810, AT3G48830, AT3G48880,
AT3G48940, AT3G49055, AT3G49130, AT3G49142, AT3G49150, AT3G49160, AT3G49162, AT3G49210, AT3G49220, AT3G49270, AT3G49310, AT3G49320, AT3G49340, AT3G49350, AT3G49420, AT3G49440, AT3G49460, AT3G49480, AT3G49510, AT3G49520, AT3G49550, AT3G49551, AT3G49610, AT3G49630, AT3G49668,
AT3G49720, AT3G49725, AT3G49790, AT3G49796, AT3G49800, AT3G49810, AT3G49820, AT3G49900, AT3G49930, AT3G50123, AT3G50130, AT3G50140, AT3G50160, AT3G50180, AT3G50190, AT3G50200, AT3G50210, AT3G50270, AT3G50280, AT3G50295, AT3G50337, AT3G50376, AT3G50380, AT3G50390, AT3G50400,
AT3G50420, AT3G50520, AT3G50540, AT3G50550, AT3G50560, AT3G50590, AT3G50610, AT3G50620, AT3G50625, AT3G50651, AT3G50665, AT3G50695, AT3G50710, AT3G50755, AT3G50780, AT3G50825, AT3G50845, AT3G50925, AT3G50940, AT3G50990, AT3G51057, AT3G51070, AT3G51075, AT3G51090, AT3G51110,
AT3G51120, AT3G51130, AT3G51135, AT3G51140, AT3G51150, AT3G51171, AT3G51210, AT3G51265, AT3G51280, AT3G51290, AT3G51320, AT3G51325, AT3G51340, AT3G51360, AT3G51390, AT3G51400, AT3G51440, AT3G51470, AT3G51580, AT3G51660, AT3G51670, AT3G51720, AT3G51760, AT3G51870, AT3G51930,
AT3G52050, AT3G52105, AT3G52155, AT3G52170, AT3G52220, AT3G52250, AT3G52260, AT3G52320, AT3G52330, AT3G52360, AT3G52460, AT3G52470, AT3G52480, AT3G52527, AT3G52535, AT3G52561, AT3G52580, AT3G52620, AT3G52630, AT3G52640, AT3G52660, AT3G52710, AT3G52790, AT3G52800, AT3G52830,
AT3G52870, AT3G52920, AT3G52980, AT3G53050, AT3G53075, AT3G53080, AT3G53100, AT3G53140, AT3G53170, AT3G53235, AT3G53310, AT3G53370, AT3G53390, AT3G53470, AT3G53490, AT3G53550, AT3G53580, AT3G53590, AT3G53611, AT3G53640, AT3G53680, AT3G53810, AT3G53830, AT3G53840, AT3G53850,
AT3G53910, AT3G53930, AT3G53940, AT3G53960, AT3G53965, AT3G53970, AT3G53990, AT3G54000, AT3G54070, AT3G54100, AT3G54240, AT3G54250, AT3G54290, AT3G54390, AT3G54400, AT3G54450, AT3G54470, AT3G54570, AT3G54680, AT3G54780, AT3G54790, AT3G54802, AT3G54940, AT3G55020, AT3G55070,
AT3G55140, AT3G55160, AT3G55170, AT3G55190, AT3G55550, AT3G55570, AT3G55573, AT3G55590, AT3G55640, AT3G55646, AT3G55665, AT3G55672, AT3G55677, AT3G55720, AT3G55840, AT3G55860, AT3G55870, AT3G55890, AT3G55910, AT3G55930, AT3G55940, AT3G55960, AT3G56010, AT3G56020, AT3G56080,
AT3G56160, AT3G56180, AT3G56220, AT3G56250, AT3G56277, AT3G56330, AT3G56408, AT3G56430, AT3G56590, AT3G56600, AT3G56730, AT3G56760, AT3G56790, AT3G56930, AT3G57000, AT3G57010, AT3G57030, AT3G57120, AT3G57200, AT3G57210, AT3G57350, AT3G57400, AT3G57420, AT3G57440, AT3G57450,
AT3G57470, AT3G57570, AT3G57580, AT3G57600, AT3G57630, AT3G57680, AT3G57710, AT3G57780, AT3G57785, AT3G57790, AT3G57800, AT3G57810, AT3G57880, AT3G57940, AT3G57990, AT3G58000, AT3G58030, AT3G58050, AT3G58060, AT3G58110, AT3G58165, AT3G58193, AT3G58200, AT3G58250, AT3G58290,
AT3G58360, AT3G58400, AT3G58440, AT3G58510, AT3G58520, AT3G58550, AT3G58560, AT3G58580, AT3G58590, AT3G58610, AT3G58630, AT3G58640, AT3G58670, AT3G58690, AT3G58720, AT3G58770, AT3G58830, AT3G58860, AT3G58950, AT3G59020, AT3G59052, AT3G59068, AT3G59070, AT3G59200, AT3G59250,
AT3G59270, AT3G59290, AT3G59390, AT3G59430, AT3G59450, AT3G59470, AT3G59480, AT3G59680, AT3G59710, AT3G59780, AT3G59800, AT3G59840, AT3G59923, AT3G59926, AT3G59940, AT3G60040, AT3G60070, AT3G60150, AT3G60170, AT3G60200, AT3G60210, AT3G60238, AT3G60245, AT3G60260, AT3G60310,
AT3G60318, AT3G60328, AT3G60340, AT3G60370, AT3G60410, AT3G60450, AT3G60480, AT3G60490, AT3G60510, AT3G60647, AT3G60690, AT3G60730, AT3G60750, AT3G60800, AT3G60810, AT3G60920, AT3G60935, AT3G60940, AT3G60965, AT3G60980, AT3G61010, AT3G61020, AT3G61160, AT3G61198, AT3G61300,
AT3G61410, AT3G61420, AT3G61540, AT3G61610, AT3G61660, AT3G61670, AT3G61680, AT3G61690, AT3G61700, AT3G61750, AT3G61763, AT3G61825, AT3G61826, AT3G61870, AT3G61900, AT3G61962, AT3G61980, AT3G62010, AT3G62070, AT3G62097, AT3G62190, AT3G62220, AT3G62270, AT3G62350, AT3G62360,
AT3G62380, AT3G62400, AT3G62550, AT3G62570, AT3G62620, AT3G62650, AT3G62710, AT3G62725, AT3G62810, AT3G62820, AT3G62860, AT3G62890, AT3G62900, AT3G62907, AT3G62930, AT3G62950, AT3G62988, AT3G63020, AT3G63210, AT3G63220, AT3G63240, AT3G63340, AT3G63380, AT3G63480, AT4G00124,
AT4G00170, AT4G00280, AT4G00390, AT4G00560, AT4G00585, AT4G00651, AT4G00700, AT4G00750, AT4G00780, AT4G00870, AT4G00905, AT4G01000, AT4G01020, AT4G01030, AT4G01090, AT4G01110, AT4G01140, AT4G01150, AT4G01260, AT4G01290, AT4G01350, AT4G01355, AT4G01380, AT4G01460, AT4G01490,
AT4G01570, AT4G01575, AT4G01650, AT4G01670, AT4G01703, AT4G01790, AT4G01810, AT4G01890, AT4G01910, AT4G01960, AT4G01975, AT4G01985, AT4G02010, AT4G02040, AT4G02055, AT4G02090, AT4G02110, AT4G02180, AT4G02340, AT4G02400, AT4G02405, AT4G02420, AT4G02425, AT4G02450, AT4G02465,
AT4G02480, AT4G02482, AT4G02487, AT4G02550, AT4G02620, AT4G02630, AT4G02650, AT4G02660, AT4G02740, AT4G02750, AT4G02820, AT4G02840, AT4G02900, AT4G02930, AT4G02940, AT4G02950, AT4G03113, AT4G03115, AT4G03260, AT4G03300, AT4G03340, AT4G03370, AT4G03420, AT4G03450, AT4G03460,
AT4G03500, AT4G03540, AT4G03565, AT4G03610, AT4G03620, AT4G03695, AT4G03730, AT4G03740, AT4G03813, AT4G03816, AT4G03827, AT4G03840, AT4G03873, AT4G03876, AT4G03880, AT4G03885, AT4G03913, AT4G03920, AT4G03950, AT4G04000, AT4G04077, AT4G04105, AT4G04120, AT4G04170, AT4G04200,
AT4G04255, AT4G04296, AT4G04300, AT4G04313, AT4G04315, AT4G04392, AT4G04407, AT4G04409, AT4G04460, AT4G04545, AT4G04547, AT4G04560, AT4G04580, AT4G04600, AT4G04630, AT4G04670, AT4G04680, AT4G04692, AT4G04750, AT4G04760, AT4G04790, AT4G04925, AT4G04940, AT4G04957, AT4G04990,
AT4G05018, AT4G05040, AT4G05060, AT4G05071, AT4G05095, AT4G05136, AT4G05160, AT4G05170, AT4G05220, AT4G05340, AT4G05360, AT4G05380, AT4G05430, AT4G05475, AT4G05497, AT4G05500, AT4G05523, AT4G05582, AT4G05585, AT4G05594, AT4G05632, AT4G06196, AT4G06474, AT4G06498, AT4G06508,
AT4G06522, AT4G06526, AT4G06534, AT4G06538, AT4G06549, AT4G06551, AT4G06556, AT4G06565, AT4G06569, AT4G06579, AT4G06595, AT4G06599, AT4G06600, AT4G06608, AT4G06613, AT4G06617, AT4G06629, AT4G06633, AT4G06636, AT4G06642, AT4G06646, AT4G06648, AT4G06654, AT4G06658, AT4G06676,
AT4G06692, AT4G06700, AT4G06718, AT4G06748, AT4G06750, AT4G07324, AT4G07330, AT4G07336, AT4G07415, AT4G07425, AT4G07460, AT4G07498, AT4G07510, AT4G07516, AT4G07521, AT4G07522, AT4G07540, AT4G07662, AT4G07666, AT4G07675, AT4G07706, AT4G07720, AT4G07725, AT4G07740, AT4G07770,
AT4G07803, AT4G07810, AT4G07812, AT4G07896, AT4G07915, AT4G07932, AT4G07950, AT4G07965, AT4G08032, AT4G08033, AT4G08050, AT4G08072, AT4G08074, AT4G08090, AT4G08091, AT4G08096, AT4G08132, AT4G08145, AT4G08151, AT4G08160, AT4G08170, AT4G08210, AT4G08220, AT4G08230, AT4G08240,
AT4G08250, AT4G08260, AT4G08262, AT4G08263, AT4G08264, AT4G08275, AT4G08280, AT4G08330, AT4G08333, AT4G08336, AT4G08380, AT4G08400, AT4G08410, AT4G08460, AT4G08510, AT4G08520, AT4G08530, AT4G08540, AT4G08550, AT4G08555, AT4G08593, AT4G08599, AT4G08610, AT4G08630, AT4G08690,
AT4G08692, AT4G08695, AT4G08780, AT4G08820, AT4G08850, AT4G08867, AT4G08871, AT4G08895, AT4G08949, AT4G08991, AT4G09012, AT4G09040, AT4G09100, AT4G09160, AT4G09316, AT4G09420, AT4G09425, AT4G09432, AT4G09490, AT4G09520, AT4G09560, AT4G09565, AT4G09630, AT4G09640, AT4G09660
